DDX6
Homo sapiens, miEAA, NPInter mature

microRNAs (198):
hsa-miR-100-3p, hsa-miR-106a-3p, hsa-miR-10b-3p, hsa-miR-1184, hsa-miR-1202, hsa-miR-1225-3p, hsa-miR-1226-3p, hsa-miR-1238-3p, hsa-miR-124-3p, hsa-miR-1248, hsa-miR-1264, hsa-miR-1265, hsa-miR-1272, hsa-miR-128-3p, hsa-miR-129-5p, hsa-miR-1291, hsa-miR-1292-5p, hsa-miR-1303, hsa-miR-1306-3p, hsa-miR-130a-3p, hsa-miR-130b-3p, hsa-miR-132-3p, hsa-miR-1323, hsa-miR-134-5p, hsa-miR-135b-3p,
hsa-miR-139-3p, hsa-miR-140-3p, hsa-miR-145-3p, hsa-miR-146a-3p, hsa-miR-146b-3p, hsa-miR-148a-3p, hsa-miR-148b-3p, hsa-miR-149-3p, hsa-miR-151a-3p, hsa-miR-152-3p, hsa-miR-153-3p, hsa-miR-154-3p, hsa-miR-15a-3p, hsa-miR-16-1-3p, hsa-miR-17-3p, hsa-miR-186-3p, hsa-miR-188-3p, hsa-miR-190a-5p, hsa-miR-190b-5p, hsa-miR-191-3p, hsa-miR-1911-3p, hsa-miR-1912-3p, hsa-miR-192-3p, hsa-miR-194-5p, hsa-miR-1972,
hsa-miR-1976, hsa-miR-199a-5p, hsa-miR-199b-5p, hsa-miR-19a-3p, hsa-miR-19b-1-5p, hsa-miR-200b-3p, hsa-miR-200c-3p, hsa-miR-202-3p, hsa-miR-203a-3p, hsa-miR-205-3p, hsa-miR-2052, hsa-miR-2054, hsa-miR-210-3p, hsa-miR-2110, hsa-miR-2115-3p, hsa-miR-2116-3p, hsa-miR-212-5p, hsa-miR-215-5p, hsa-miR-216a-3p, hsa-miR-218-1-3p, hsa-miR-221-3p, hsa-miR-222-3p, hsa-miR-223-3p, hsa-miR-224-3p, hsa-miR-224-5p,
hsa-miR-2278, hsa-miR-2355-5p, hsa-miR-296-3p, hsa-miR-29a-3p, hsa-miR-29b-1-5p, hsa-miR-29b-2-5p, hsa-miR-29c-3p, hsa-miR-300, hsa-miR-301a-3p, hsa-miR-301b-3p, hsa-miR-302c-3p, hsa-miR-3065-3p, hsa-miR-30b-3p, hsa-miR-3118, hsa-miR-3121-3p, hsa-miR-3126-3p, hsa-miR-3129-5p, hsa-miR-3132, hsa-miR-3137, hsa-miR-3138, hsa-miR-3143, hsa-miR-3148, hsa-miR-3153, hsa-miR-3164, hsa-miR-3174,
hsa-miR-3182, hsa-miR-3184-3p, hsa-miR-3184-5p, hsa-miR-3189-3p, hsa-miR-32-3p, hsa-miR-320e, hsa-miR-323a-3p, hsa-miR-329-3p, hsa-miR-331-3p, hsa-miR-335-3p, hsa-miR-338-3p, hsa-miR-33a-3p, hsa-miR-33b-3p, hsa-miR-34b-3p, hsa-miR-362-3p, hsa-miR-3666, hsa-miR-3681-3p, hsa-miR-374a-3p, hsa-miR-374b-3p, hsa-miR-381-3p, hsa-miR-383-5p, hsa-miR-410-3p, hsa-miR-412-3p, hsa-miR-423-3p, hsa-miR-4252,
hsa-miR-4254, hsa-miR-4288, hsa-miR-429, hsa-miR-4295, hsa-miR-4303, hsa-miR-4307, hsa-miR-448, hsa-miR-449c-3p, hsa-miR-454-3p, hsa-miR-483-3p, hsa-miR-488-3p, hsa-miR-490-3p, hsa-miR-493-3p, hsa-miR-495-3p, hsa-miR-497-3p, hsa-miR-500a-3p, hsa-miR-505-3p, hsa-miR-506-3p, hsa-miR-509-3-5p, hsa-miR-509-3p, hsa-miR-512-3p, hsa-miR-515-3p, hsa-miR-5195-3p, hsa-miR-519e-3p, hsa-miR-520d-3p,
hsa-miR-520g-3p, hsa-miR-520h, hsa-miR-522-3p, hsa-miR-524-3p, hsa-miR-545-3p, hsa-miR-548a-3p, hsa-miR-548c-3p, hsa-miR-548d-3p, hsa-miR-548e-3p, hsa-miR-548f-3p, hsa-miR-548k, hsa-miR-548m, hsa-miR-548v, hsa-miR-548x-3p, hsa-miR-554, hsa-miR-556-3p, hsa-miR-561-3p, hsa-miR-5688, hsa-miR-570-3p, hsa-miR-571, hsa-miR-581, hsa-miR-582-3p, hsa-miR-603, hsa-miR-622, hsa-miR-629-3p,
hsa-miR-632, hsa-miR-634, hsa-miR-640, hsa-miR-641, hsa-miR-644a, hsa-miR-646, hsa-miR-654-3p, hsa-miR-656-3p, hsa-miR-660-5p, hsa-miR-664a-3p, hsa-miR-7-1-3p, hsa-miR-7-2-3p, hsa-miR-760, hsa-miR-802, hsa-miR-875-3p, hsa-miR-877-3p, hsa-miR-890, hsa-miR-892b, hsa-miR-921, hsa-miR-924, hsa-miR-934, hsa-miR-942-5p, hsa-miR-943
